Structure: Cell
Species: Caenorhabditis elegans
Database: Alliance of Genome Resources curated wild-type expression
Description: a cellular object that consists of subcellular components, expresses genes or functions.
Identifier: WBbt:0004017
Parent terms: is a C. elegans anatomical entity
Child terms with annotated genes: gland cell (431); epithelial cell (1243); muscle cell (1572); neuron (3372); linker_killer (1); head mesodermal cell (79); E lineage cell (57); pharyngeal cell (895); coelomocyte (214); accessory cell (191); intestinal cell (220); excretory cell (436); blast cell (327); germ cell (332); germline precursor cell (66); distal tip cell (305); apoptotic cell (30); embryonic cell (1296); post-embryonic cell (253); engulfing cell (3); hermaphrodite somatic gonadal cell (562); syncytium precursor (98); syncytium (517); male gonadal cell (47); somatic cell (91); M lineage cell (11); C lineage cell (2); D lineage cell (1); P lineage cell (5); Q lineage cell (3); AB lineage cell (8)
Further genes annotated only to more specific terms: 4578

Genes expressed here (345):
- lin-61: (Nematoda Life Stage, immunohistochemistry) PMID:17409073
- num-1: (Nematoda Life Stage, in situ reporter) PMID:11997343
- manf-1: (larva Ce, in situ reporter) PMID:30147641; (adult Ce, in situ reporter) PMID:30147641
- prp-40: (Nematoda Life Stage, expression assay) PMID:34348142
- egl-38: (embryo Ce, in situ reporter) PMID:22901814
- hsp-3: (Nematoda Life Stage, RNA in situ) PMID:16854972
- mir-56: (Nematoda Life Stage, in situ reporter) PMID:19235721
- crh-1: (Nematoda Life Stage, in situ reporter) PMID:17244357
- cec-1: (Nematoda Life Stage, immunohistochemistry) PMID:8812132
- B0495.7: (Nematoda Life Stage, in situ reporter) PMID:11997343
- mir-238: (Nematoda Life Stage, in situ reporter) PMID:38011256
- nhr-60: (Nematoda Life Stage, western) PMID:17579999
- gpd-2: (Nematoda Life Stage, RNA in situ) PMID:16854972
- spat-3: (all stages Ce, in situ reporter) PMID:35604893
- unc-85: (Nematoda Life Stage, expression assay) PMID:38608859; (Nematoda Life Stage, in situ reporter) PMID:18490010
- pals-22: (Nematoda Life Stage, in situ reporter) PMID:32193347
- let-19: (embryo Ce, in situ reporter) PMID:28238659
- dbt-1: (Nematoda Life Stage, in situ reporter) PMID:26683372
- frm-1: (Nematoda Life Stage, immunohistochemistry) PMID:21448586
- scav-3: (all stages Ce, in situ reporter) PMID:36947094
- spt-16: (Nematoda Life Stage, immunohistochemistry) PMID:30078731
- F31D4.2: (Nematoda Life Stage, RNA in situ) PMID:16854972
- alg-1: (Nematoda Life Stage, in situ reporter) PMID:17381296
- skr-1: (Nematoda Life Stage, in situ reporter) PMID:11864566
- mrpl-40: (Nematoda Life Stage, in situ reporter) PMID:17244357
- ddx-52: (Nematoda Life Stage, in situ reporter) PMID:33157031
- coh-1: (Nematoda Life Stage, immunohistochemistry) PMID:12808038
- bpnt-1: (Nematoda Life Stage, RNA in situ) PMID:27397889
- insc-1: (fully-elongated embryo Ce, in situ reporter) PMID:20226563
- F29A7.6: (Nematoda Life Stage, in situ reporter) PMID:17244357
- hrpf-1: (Nematoda Life Stage, in situ reporter) PMID:12906792
- dot-1.1: (all stages Ce, expression assay) PMID:31088904
- sut-1: (Nematoda Life Stage, expression assay) PMID:35736244
- gcc-1: (larva Ce, expression assay) PMID:29348144
- unc-101: (Nematoda Life Stage, in situ reporter) PMID:10930467
- usp-48: (all stages Ce, expression assay) PMID:31088904
- Y43F8B.2: (elongating embryo Ce, in situ reporter) PMID:20226563
- daf-15: (Nematoda Life Stage, expression assay) PMID:35479415
- ogt-1: (all stages Ce, expression assay) PMID:31088904
- pals-25: (Nematoda Life Stage, in situ reporter) PMID:32193347
- cdc-42 (Cell division control protein 42 homolog): (Nematoda Life Stage, immunohistochemistry) PMID:8824291
- mbl-1: (Nematoda Life Stage, in situ reporter) PMID:37603562
- rle-1: (Nematoda Life Stage, expression assay) PMID:35819231
- ubxn-2: (Nematoda Life Stage, in situ reporter) PMID:17498661
- suco-1: (Nematoda Life Stage, in situ reporter) PMID:11997343
- zfp-1 (Zinc finger protein zfp-1): (Nematoda Life Stage, in situ reporter) PMID:27039057
- F38C2.7: (Nematoda Life Stage, in situ reporter) PMID:17244357
- dvc-1: (Nematoda Life Stage, in situ reporter) PMID:23042605
- C33A12.3: (Nematoda Life Stage, in situ reporter) PMID:17244357
- anc-1: (Nematoda Life Stage, immunohistochemistry) PMID:12169658
- pdi-2 (Protein disulfide-isomerase 2): (Nematoda Life Stage, RNA in situ) PMID:16854972
- htz-1: (Nematoda Life Stage, immunohistochemistry) PMID:18787694
- cdl-1 (Histone RNA hairpin-binding protein): (Nematoda Life Stage, in situ reporter) PMID:11865041
- cye-1: (Nematoda Life Stage, in situ reporter) PMID:12606285
- sna-3: (Nematoda Life Stage, expression assay) PMID:35736244
- col-178: (Nematoda Life Stage, RNA in situ) PMID:16854972
- set-4: (embryo Ce, in situ reporter) PMID:28209779
- pmk-1: (Nematoda Life Stage, expression assay) PMID:30184501
- uev-3: (Nematoda Life Stage, in situ reporter) PMID:20592265
- chd-1 (Chromodomain-helicase-DNA-binding protein 1): (Nematoda Life Stage, expression assay) PMID:35377871
- rsp-1: (Nematoda Life Stage, in situ reporter) PMID:10906451
- hrpr-1: (Nematoda Life Stage, immunohistochemistry) PMID:15265690
- nhx-4: (Nematoda Life Stage, in situ reporter) PMID:12021279
- ess-2: (Nematoda Life Stage, in situ reporter) PMID:17244357
- isy-1 (Protein isy-1): (Nematoda Life Stage, in situ reporter) PMID:29664006
- dxbp-1: (Nematoda Life Stage, in situ reporter) PMID:17244357
- F13C5.2: (Nematoda Life Stage, in situ reporter) PMID:17244357
- epg-5: (embryo Ce, in situ reporter) PMID:31204564
- math-33: (Nematoda Life Stage, immunohistochemistry) PMID:23209443
- csp-3: (Nematoda Life Stage, in situ reporter) PMID:18776901
- nrde-2: (embryo Ce, expression assay) PMID:33055090
- lsy-22 (STI1 domain-containing protein): (Nematoda Life Stage, in situ reporter) PMID:20431118
- memb-1 (Golgi SNAP receptor complex member 2 homolog memb-1): (Nematoda Life Stage, in situ reporter) PMID:11997343
- asb-2 (ATP synthase F(0) complex subunit B2, mitochondrial): (Nematoda Life Stage, RNA in situ) PMID:17223323
- atg-18: (embryo Ce, in situ reporter) PMID:31204564
- tba-2: (Nematoda Life Stage, in situ reporter) PMID:27654945
- fem-1: (Nematoda Life Stage, in situ reporter) PMID:8862524
- fld-1: (all stages Ce, in situ reporter) PMID:30509349
- dpy-26: (Nematoda Life Stage, immunohistochemistry) PMID:8939869
- ife-2: (Nematoda Life Stage, western) PMID:11641215
- mir-239.2: (Nematoda Life Stage, in situ reporter) PMID:38011256
- hil-1: (Nematoda Life Stage, immunohistochemistry) PMID:11245572
- misc-1: (Nematoda Life Stage, in situ reporter) PMID:21448454
- swan-1: (Nematoda Life Stage, in situ reporter) PMID:16980389
- lsy-2: (Nematoda Life Stage, in situ reporter) PMID:16291785
- rab-7: (Nematoda Life Stage, in situ reporter) PMID:17762880
- lmn-1: (Nematoda Life Stage, in situ reporter) PMID:11071918; (Nematoda Life Stage, immunohistochemistry) PMID:11071918
- rme-4: (Nematoda Life Stage, in situ reporter) PMID:30220571
- pro-1: (Nematoda Life Stage, in situ reporter) PMID:14973273
- swsn-4: (Nematoda Life Stage, in situ reporter) PMID:11030341
- ced-10: (Nematoda Life Stage, immunohistochemistry) PMID:8824291; (Nematoda Life Stage, in situ reporter) PMID:17227344
- egl-27: (Nematoda Life Stage, in situ reporter) PMID:9927605; (Nematoda Life Stage, in situ reporter) PMID:10226007
- rsp-2: (Nematoda Life Stage, in situ reporter) PMID:10906451
- lin-15B: (Nematoda Life Stage, in situ reporter) PMID:21177963
- B0272.3: (Nematoda Life Stage, RNA in situ) PMID:7581456
- bath-38: (Nematoda Life Stage, in situ reporter) PMID:11997343
- ztf-3: (Nematoda Life Stage, in situ reporter) PMID:17244357
- rop-1: (Nematoda Life Stage, in situ reporter) PMID:9872955
- smn-1: (Nematoda Life Stage, immunohistochemistry) PMID:10545592
- ire-1: (Nematoda Life Stage, in situ reporter) PMID:15317844
- sqst-1: (Nematoda Life Stage, in situ reporter) PMID:31204564
- eel-1: (Nematoda Life Stage, in situ reporter) PMID:20153198
- rho-1: (Nematoda Life Stage, immunohistochemistry) PMID:7798239
- aars-2: (Nematoda Life Stage, in situ reporter) PMID:11997343
- vhl-1: (Nematoda Life Stage, in situ reporter) PMID:18587389
- dpff-1: (Nematoda Life Stage, in situ reporter) PMID:28940692
- bet-1: (Nematoda Life Stage, in situ reporter) PMID:20181741
- hcf-1: (Nematoda Life Stage, immunohistochemistry) PMID:18828672; (Nematoda Life Stage, immunohistochemistry) PMID:18043729; 1 more
- let-526: (Nematoda Life Stage, in situ reporter) PMID:32132169
- his-9 (Histone H3): (Nematoda Life Stage, in situ reporter) PMID:22177093
- glod-4: (Nematoda Life Stage, in situ reporter) PMID:18221415
- Y105C5B.19: (Nematoda Life Stage, in situ reporter) PMID:11997343
- gck-2: (adult Ce, expression assay) PMID:30184501
- drh-3: (Nematoda Life Stage, immunohistochemistry) PMID:18007599
- eas-1: (Nematoda Life Stage, in situ reporter) PMID:33370778
- sma-9 (Transcription factor sma-9): (Nematoda Life Stage, immunohistochemistry) PMID:14627718
- ceh-93: (fully-elongated embryo Ce, in situ reporter) PMID:26024448
- sor-3: (Nematoda Life Stage, in situ reporter) PMID:17215367
- clk-2: (Nematoda Life Stage, in situ reporter) PMID:11641227
- letm-1: (Nematoda Life Stage, in situ reporter) PMID:17606466
- daf-16: (larva Ce, expression assay) PMID:36284093; (3-fold embryo Ce, expression assay) PMID:36284093; 7 more
- epi-1: (Nematoda Life Stage, RNA in situ) PMID:16854972
- pqn-21: (Nematoda Life Stage, in situ reporter) PMID:11997343
- F08G2.9: (embryo Ce, in situ reporter) PMID:27557708; (larva Ce, in situ reporter) PMID:27557708
- ubc-13: (Nematoda Life Stage, in situ reporter) PMID:29927348
- lea-1: (Nematoda Life Stage, RNA in situ) PMID:16854972
- attf-5: (Nematoda Life Stage, in situ reporter) PMID:11997343
- crn-3: (Nematoda Life Stage, in situ reporter) PMID:34365510
- xpo-7 (Exportin-7): (Nematoda Life Stage, in situ reporter) PMID:17244357
- sna-1: (Nematoda Life Stage, expression assay) PMID:35736244
- lpr-5: (Nematoda Life Stage, RNA in situ) PMID:15987632
- sod-3: (Nematoda Life Stage, in situ reporter) PMID:18662544
- K10B3.1: (3-fold embryo Ce, in situ reporter) PMID:20226563; (fully-elongated embryo Ce, in situ reporter) PMID:20226563
- pmk-3: (Nematoda Life Stage, in situ reporter) PMID:26657059
- daf-41: (Nematoda Life Stage, in situ reporter) PMID:32467239
- crld-1: (Nematoda Life Stage, expression assay) PMID:30407909
- chdp-1: (embryo Ce, in situ reporter) PMID:27415421; (Nematoda Life Stage, expression assay) PMID:36126047
- rsp-5: (Nematoda Life Stage, in situ reporter) PMID:10906451
- lin-35: (Nematoda Life Stage, immunohistochemistry) PMID:9875852
- pry-1: (all stages Ce, in situ reporter) PMID:33319173
- ceh-100: (Nematoda Life Stage, in situ reporter) PMID:17244357
- elpc-3: (Nematoda Life Stage, in situ reporter) PMID:20107598
- mdt-28: (all stages Ce, expression assay) PMID:28603670
- ebp-2: (3-fold embryo Ce, in situ reporter) PMID:20226563; (elongating embryo Ce, in situ reporter) PMID:20226563
- swsn-2.2: (L1 larva Ce, in situ reporter) PMID:23457234
- dve-1: (Nematoda Life Stage, immunohistochemistry) PMID:17925224
- wee-1.3: (Nematoda Life Stage, northern) PMID:12397109
- tba-1: (Nematoda Life Stage, in situ reporter) PMID:27654945
- sid-1: (Nematoda Life Stage, in situ reporter) PMID:11834782
- ZC443.3 (Glutamic acid-rich protein-like): (fully-elongated embryo Ce, in situ reporter) PMID:20226563; (1.5-fold embryo Ce, in situ reporter) PMID:20226563; 3 more
- hlh-2: (embryo Ce, in situ reporter) PMID:28238659
- hil-4: (Nematoda Life Stage, immunohistochemistry) PMID:11245572
- rad-8: (Nematoda Life Stage, in situ reporter) PMID:21895890
- his-24: (Nematoda Life Stage, immunohistochemistry) PMID:17210650; (Nematoda Life Stage, immunohistochemistry) PMID:11245572
- clh-5: (Nematoda Life Stage, in situ reporter) PMID:11078724
- mob-4: (adult Ce, in situ reporter) PMID:34428327
- nhl-2: (Nematoda Life Stage, expression assay) PMID:28279983
- cit-1.1: (Nematoda Life Stage, in situ reporter) PMID:23903194
- sop-2: (Nematoda Life Stage, in situ reporter) PMID:12791274
- ints-6: (Nematoda Life Stage, immunohistochemistry) PMID:16914495
- sup-26: (Nematoda Life Stage, in situ reporter) PMID:20921392
- gtf-2H5: (Nematoda Life Stage, expression assay) PMID:34824371
- puf-9: (Nematoda Life Stage, northern) PMID:12546787
- pdhb-1: (Nematoda Life Stage, in situ reporter) PMID:21533078
- rbr-2: (Nematoda Life Stage, in situ reporter) PMID:26811384
- unc-37: (Nematoda Life Stage, immunohistochemistry) PMID:9165118; (Nematoda Life Stage, in situ reporter) PMID:20431118
- rsp-6: (Nematoda Life Stage, in situ reporter) PMID:10906451
- tra-4: (Nematoda Life Stage, in situ reporter) PMID:17011494
- pck-2: (Nematoda Life Stage, RNA in situ) PMID:16854972
- mut-16: (Nematoda Life Stage, in situ reporter) PMID:30036386
- cup-2: (Nematoda Life Stage, in situ reporter) PMID:19509052
- hil-6: (Nematoda Life Stage, immunohistochemistry) PMID:11245572
- pph-5: (Nematoda Life Stage, in situ reporter) PMID:21878498; (Nematoda Life Stage, in situ reporter) PMID:32467239
- hif-1: (Nematoda Life Stage, in situ reporter) PMID:11427734
- C38H2.2: (Nematoda Life Stage, in situ reporter) PMID:16762980
- ain-1: (Nematoda Life Stage, in situ reporter) PMID:11997343
- mir-54: (Nematoda Life Stage, in situ reporter) PMID:19235721
- hira-1: (all stages Ce, in situ reporter) PMID:32470364
- mog-1: (Nematoda Life Stage, in situ reporter) PMID:10022905
- rrp-8 (Ribosomal RNA-processing protein 8): (Nematoda Life Stage, in situ reporter) PMID:30224484; (all stages Ce, in situ reporter) PMID:29567958
- rcq-5: (Nematoda Life Stage, in situ reporter) PMID:14642561
- smu-1: (Nematoda Life Stage, in situ reporter) PMID:11438655
- F36A2.7: (fully-elongated embryo Ce, in situ reporter) PMID:20226563
- tat-1: (Nematoda Life Stage, in situ reporter) PMID:21170358
- B0272.4: (Nematoda Life Stage, RNA in situ) PMID:7581456
- rap-1: (Nematoda Life Stage, expression assay) PMID:30257933
- bar-1: (Nematoda Life Stage, in situ reporter) PMID:18981407
- epg-6: (Nematoda Life Stage, in situ reporter) PMID:21802374
- mig-32: (Nematoda Life Stage, in situ reporter) PMID:19211678; (all stages Ce, in situ reporter) PMID:35604893
- epg-4: (embryo Ce, in situ reporter) PMID:31204564
- F53E10.6: (fully-elongated embryo Ce, in situ reporter) PMID:20226563
- ceh-88: (Nematoda Life Stage, in situ reporter) PMID:26024448
- hil-5: (Nematoda Life Stage, immunohistochemistry) PMID:11245572
- aco-2: (Nematoda Life Stage, RNA in situ) PMID:16854972
- rab-35 (Ras-related protein Rab-35): (Nematoda Life Stage, in situ reporter) PMID:30220571
- gpd-3: (Nematoda Life Stage, RNA in situ) PMID:16854972
- F22E5.9: (fully-elongated embryo Ce, in situ reporter) PMID:20226563
- crn-1: (all stages Ce, in situ reporter) PMID:12718884
- hil-7: (Nematoda Life Stage, immunohistochemistry) PMID:11245572
- affl-2: (all stages Ce, in situ reporter) PMID:32518061
- hmg-1.1: (Nematoda Life Stage, in situ reporter) PMID:17244357
- mec-8: (Nematoda Life Stage, in situ reporter) PMID:31322498
- scrm-1: (Nematoda Life Stage, immunohistochemistry) PMID:17401362
- alg-2: (Nematoda Life Stage, in situ reporter) PMID:17381296
- snx-3: (Nematoda Life Stage, in situ reporter) PMID:21725319
- exos-2: (Nematoda Life Stage, in situ reporter) PMID:34365510
- sti-1: (Nematoda Life Stage, in situ reporter) PMID:32467239
- vps-45: (Nematoda Life Stage, in situ reporter) PMID:11997343
- mon-2: (Nematoda Life Stage, in situ reporter) PMID:34860542
- tam-1: (Nematoda Life Stage, immunohistochemistry) PMID:10580003
- lgg-1: (embryo Ce, in situ reporter) PMID:31204564
- mrp-5: (Nematoda Life Stage, in situ reporter) PMID:20686661
- nfyb-1: (Nematoda Life Stage, in situ reporter) PMID:17574230
- hsf-1: (Nematoda Life Stage, in situ reporter) PMID:21706021
- akap-1: (all stages Ce, in situ reporter) PMID:27688400; (Nematoda Life Stage, RNA in situ) PMID:16854972
- ifg-1: (Nematoda Life Stage, in situ reporter) PMID:11997343
- exos-1: (Nematoda Life Stage, in situ reporter) PMID:34365510
- set-2 (Histone-lysine N-methyltransferase set-2): (Nematoda Life Stage, immunohistochemistry) PMID:11729150
- cdk-9: (Nematoda Life Stage, in situ reporter) PMID:23903194
- hsp-90: (Nematoda Life Stage, in situ reporter) PMID:32467239; (Nematoda Life Stage, immunohistochemistry) PMID:12950278
- rab-5: (Nematoda Life Stage, in situ reporter) PMID:20592265
- hil-3: (Nematoda Life Stage, immunohistochemistry) PMID:11245572
- uggt-1: (Nematoda Life Stage, RNA in situ) PMID:16854972
- rab-6.1: (Nematoda Life Stage, RNA in situ) PMID:7581456
- hda-3: (Nematoda Life Stage, immunohistochemistry) PMID:16525063
- eya-1: (Nematoda Life Stage, in situ reporter) PMID:30890567
- lin-37: (Nematoda Life Stage, immunohistochemistry) PMID:17075059
- his-72: (Nematoda Life Stage, in situ reporter) PMID:16846252; (Nematoda Life Stage, expression assay) PMID:34604717
- tat-5 (Phospholipid-transporting ATPase;putative phospholipid-transporting ATPase tat-5): (Nematoda Life Stage, in situ reporter) PMID:18831765
- dis-3: (Nematoda Life Stage, in situ reporter) PMID:34365510
- ape-1: (embryo Ce, in situ reporter) PMID:20226563
- pqn-59: (all stages Ce, expression assay) PMID:34661238; (Nematoda Life Stage, expression assay) PMID:28576864
- eor-1: (embryo Ce, in situ reporter) PMID:29786685; (Nematoda Life Stage, in situ reporter) PMID:20065070
- mab-10: (adult Ce, expression assay) PMID:30599092; (L4 larva Ce, expression assay) PMID:30599092
- mef-2: (Nematoda Life Stage, in situ reporter) PMID:10882527
- nfki-1: (Nematoda Life Stage, in situ reporter) PMID:32999373
- nca-2: (Nematoda Life Stage, RNA in situ) PMID:16854972
- unc-84: (Nematoda Life Stage, in situ reporter) PMID:10375507; (Nematoda Life Stage, immunohistochemistry) PMID:11907270
- clk-1: (Nematoda Life Stage, in situ reporter) PMID:10202142
- sod-1: (Nematoda Life Stage, in situ reporter) PMID:19282511
- nfyc-1: (Nematoda Life Stage, in situ reporter) PMID:17574230; (Nematoda Life Stage, in situ reporter) PMID:17244357
- gtbp-1: (Nematoda Life Stage, expression assay) PMID:31378567; (all stages Ce, expression assay) PMID:34661238
- mbk-1: (Nematoda Life Stage, in situ reporter) PMID:12618396
- cdc-48.1: (Nematoda Life Stage, in situ reporter) PMID:15037255; (embryo Ce, in situ reporter) PMID:18430416
- sax-7: (Nematoda Life Stage, in situ reporter) PMID:32997655
- sma-1 (Spectrin beta chain): (embryo Ce, expression assay) PMID:38670103
- isw-1: (Nematoda Life Stage, immunohistochemistry) PMID:16774993
- lin-53: (Nematoda Life Stage, in situ reporter) PMID:9875852
- ubxn-1: (Nematoda Life Stage, in situ reporter) PMID:17498661
- lit-1: (Nematoda Life Stage, in situ reporter) PMID:21857800
- nst-1: (Nematoda Life Stage, in situ reporter) PMID:18725931
- spk-1: (Nematoda Life Stage, in situ reporter) PMID:11997343
- spr-2: (Nematoda Life Stage, in situ reporter) PMID:11114162
- T12G3.6: (Nematoda Life Stage, RNA in situ) PMID:16854972
- gtf-2H1: (Nematoda Life Stage, expression assay) PMID:34824371
- hpk-1: (embryo Ce, in situ reporter) PMID:29036198
- trim-21: (Nematoda Life Stage, in situ reporter) PMID:35929733
- mod-5: (Nematoda Life Stage, in situ reporter) PMID:21677178
- par-4: (Nematoda Life Stage, expression assay) PMID:32550374
- cit-1.2: (Nematoda Life Stage, in situ reporter) PMID:23903194
- smu-2: (Nematoda Life Stage, in situ reporter) PMID:15254247
- nhr-48: (all stages Ce, in situ reporter) PMID:31088904
- mir-55: (Nematoda Life Stage, in situ reporter) PMID:19235721
- tni-1: (Nematoda Life Stage, RNA in situ) PMID:16854972
- wrn-1: (Nematoda Life Stage, in situ reporter) PMID:33646120
- abce-1: (Nematoda Life Stage, in situ reporter) PMID:17194779
- his-71: (Nematoda Life Stage, in situ reporter) PMID:16846252
- lin-54: (Nematoda Life Stage, immunohistochemistry) PMID:17075059
- lin-3: (elongating embryo Ce, in situ reporter) PMID:21771815; (fully-elongated embryo Ce, in situ reporter) PMID:21771815; 2 more
- fic-1: (all stages Ce, RNA in situ) PMID:27138431
- chat-1: (Nematoda Life Stage, in situ reporter) PMID:21170358
- hrpa-1: (Nematoda Life Stage, in situ reporter) PMID:15122256
- F29B9.8: (fully-elongated embryo Ce, in situ reporter) PMID:20226563
- ccar-1: (Nematoda Life Stage, in situ reporter) PMID:29748380
- rbc-1: (Nematoda Life Stage, in situ reporter) PMID:11997343
- acer-1: (Nematoda Life Stage, RNA in situ) PMID:16854972
- ret-1 (Reticulon-like protein): (embryo Ce, in situ reporter) PMID:27821431
- ced-3: (Nematoda Life Stage, in situ reporter) PMID:17329362
- ina-1: (Nematoda Life Stage, in situ reporter) PMID:9247263
- pmpl-1: (fully-elongated embryo Ce, in situ reporter) PMID:20226563
- cyc-1 (Cytochrome c domain-containing protein): (Nematoda Life Stage, RNA in situ) PMID:16854972
- dpy-22: (embryo Ce, in situ reporter) PMID:28238659
- meg-3: (Nematoda Life Stage, in situ reporter) PMID:11997343
- sig-7: (Nematoda Life Stage, in situ reporter) PMID:27541139
- swsn-1: (Nematoda Life Stage, in situ reporter) PMID:11030341
- alfa-1: (Nematoda Life Stage, in situ reporter) PMID:29731301
- hmg-1.2: (Nematoda Life Stage, in situ reporter) PMID:10197987
- casc-3: (Nematoda Life Stage, in situ reporter) PMID:11997343
- gadr-1: (gastrulating embryo Ce, immunohistochemistry) PMID:21527776
- tbb-2: (Nematoda Life Stage, RNA in situ) PMID:16854972; (Nematoda Life Stage, in situ reporter) PMID:27654945
- cand-1: (Nematoda Life Stage, immunohistochemistry) PMID:20659444
- ife-4: (Nematoda Life Stage, western) PMID:11641215
- pqn-41: (Nematoda Life Stage, in situ reporter) PMID:22363008
- elpc-1 (Elongator complex protein 1): (Nematoda Life Stage, in situ reporter) PMID:20107598
- flwr-1 (Calcium channel flower): (Nematoda Life Stage, in situ reporter) PMID:17244357
- hpl-2: (Nematoda Life Stage, in situ reporter) PMID:11850401
- rpoa-2: (Nematoda Life Stage, in situ reporter) PMID:24278030
- cdk-12: (Nematoda Life Stage, in situ reporter) PMID:23903194
- ego-2: (Nematoda Life Stage, RT-PCR) PMID:17603118
- egl-30: (Nematoda Life Stage, in situ reporter) PMID:14704167; (Nematoda Life Stage, immunohistochemistry) PMID:14704167
- xbp-1: (Nematoda Life Stage, in situ reporter) PMID:15317844; (Nematoda Life Stage, in situ reporter) PMID:17244357
- spt-5: (Nematoda Life Stage, in situ reporter) PMID:23903194
- rom-1: (Nematoda Life Stage, in situ reporter) PMID:15455032
- sna-2: (Nematoda Life Stage, expression assay) PMID:35736244
- kin-20: (L4 larva Ce, in situ reporter) PMID:31910362
- trap-2: (Nematoda Life Stage, in situ reporter) PMID:17244357
- ced-9: (Nematoda Life Stage, RNA in situ) PMID:27185172
- ajm-1: (Nematoda Life Stage, in situ reporter) PMID:11997343
- alx-1 (Apoptosis-linked gene 2-interacting protein X 1): (Nematoda Life Stage, in situ reporter) PMID:17997305
- dnj-11: (Nematoda Life Stage, in situ reporter) PMID:18399720
- F13H8.2: (Nematoda Life Stage, in situ reporter) PMID:11997343
- tiar-2: (Nematoda Life Stage, in situ reporter) PMID:31378567
- aldo-2: (Nematoda Life Stage, RNA in situ) PMID:16854972
- F57A8.1: (Nematoda Life Stage, in situ reporter) PMID:11997343
- jmjd-1.2: (all stages Ce, immunohistochemistry) PMID:28126843
- ZK512.4: (Nematoda Life Stage, in situ reporter) PMID:17244357
- sbp-1: (Nematoda Life Stage, in situ reporter) PMID:33370778
- dlat-1: (Nematoda Life Stage, in situ reporter) PMID:21533078
- hpl-1: (Nematoda Life Stage, in situ reporter) PMID:11850401
- csr-1: (Nematoda Life Stage, immunohistochemistry) PMID:18007599
- ral-1: (Nematoda Life Stage, expression assay) PMID:30184501
- gro-1: (Nematoda Life Stage, in situ reporter) PMID:11560893
- npp-1: (Nematoda Life Stage, in situ reporter) PMID:16325795
- syx-2: (Nematoda Life Stage, in situ reporter) PMID:32668210
- nsun-1: (Nematoda Life Stage, in situ reporter) PMID:11997343
- ddi-1: (Nematoda Life Stage, in situ reporter) PMID:27528192
- eef-2: (Nematoda Life Stage, RNA in situ) PMID:16854972
- rsp-4: (Nematoda Life Stage, in situ reporter) PMID:10906451
- rpt-5: (Nematoda Life Stage, in situ reporter) PMID:37767001
- eif-3.K: (Nematoda Life Stage, immunohistochemistry) PMID:22590572; (Nematoda Life Stage, expression assay) PMID:27690135
- ced-4: (Nematoda Life Stage, RNA in situ) PMID:27185172
- ceh-21: (Nematoda Life Stage, in situ reporter) PMID:17244357
- hpo-10: (Nematoda Life Stage, in situ reporter) PMID:11997343
- T26E3.4: (comma embryo Ce, in situ reporter) PMID:20226563
- rnp-4: (Nematoda Life Stage, in situ reporter) PMID:14706697
- pan-1: (Nematoda Life Stage, RNA in situ) PMID:22342905
- ain-2: (Nematoda Life Stage, in situ reporter) PMID:18042455
- pros-1: (Nematoda Life Stage, in situ reporter) PMID:26024448
- epg-9: (embryo Ce, in situ reporter) PMID:31204564
- raga-1: (larva Ce, in situ reporter) PMID:20523893
- tlf-1: (Nematoda Life Stage, immunohistochemistry) PMID:11030349
- let-363: (Nematoda Life Stage, in situ reporter) PMID:12225660; (Nematoda Life Stage, RNA in situ) PMID:12225660
- sec-24.1: (L4 larva Ce, in situ reporter) PMID:27913309; (adult Ce, in situ reporter) PMID:27913309
- nfya-1: (Nematoda Life Stage, in situ reporter) PMID:17574230
- ham-3: (Nematoda Life Stage, in situ reporter) PMID:23457234
